CAP1 (Saccharomyces cerevisiae): relations recorded in curated interaction databases

CAP1 interacts with CAP2 (IntAct/BioGRID) [PMID 10688190, 11489916, 11805826, 16429126, 20826334]; CMD1 (IntAct) [PMID 16429126]; IMD4 (IntAct) [PMID 16429126]; MCM5 (IntAct/BioGRID) [PMID 16429126]; MCM7 (IntAct) [PMID 16429126]; MLC1 (IntAct) [PMID 16429126]; NAB2 (BioGRID) [PMID 19840948]; PWP1 (IntAct/BioGRID) [PMID 16429126]; RAD53 (IntAct) [PMID 16429126]; TWF1 (BioGRID) [PMID 11604420].
CAP1 is in a complex with CAP2 (IntAct) [PMID 14681455, 14769858].